Pfeiffer syndrome
Rattus norvegicus, Alliance of Genome Resources disease annotations

An acrocephalosyndactylia that has material basis in mutations in the FGFR1 and FGFR2 gene which results in premature fusion located in skull.

Identifier: DOID:14705
Synonyms: acrocephalosyndactylia type V; acrocephalosyndactyly, type 5; acrocephalosyndactyly, type V; ACS5; ACS V; Noack syndrome
Parent terms: is a autosomal dominant disease; is a acrocephalosyndactylia
Evidence codes: IEA electronic annotation

Associated genes (2):
- Fgfr1 (Fibroblast growth factor receptor 1): implicated via orthology, IEA based on FGFR1 (Hsa), Fgfr1 (Mmu)
- Fgfr2 (fibroblast growth factor receptor 2): implicated via orthology, IEA based on FGFR2 (Hsa), Fgfr2 (Mmu)
